microRNA set: deoxyhypusine monooxygenase activity (GO:0019135)
Species: Homo sapiens
Database: miEAA, GO Annotations indirect mature

microRNAs (12):
- hsa-miR-149-5p
- hsa-miR-331-3p
- hsa-miR-4655-3p
- hsa-miR-642a-5p
- hsa-miR-6749-3p
- hsa-miR-6795-3p
- hsa-miR-6801-3p
- hsa-miR-6803-3p
- hsa-miR-6810-3p
- hsa-miR-6815-3p
- hsa-miR-6826-3p
- hsa-miR-6887-3p
